Organism: Homo sapiens
Source: Harmonizome dataset DisGeNET Gene-Disease Associations
Set type: disease
Association: gene-disease associations curated from genetic association studies
Measurement: genetic association by data aggregation from genome-wide association and other genetic association studies

Genes (8):
ABCB1, ASXL1, ESR1, PAFAH1B1, SF3B1, TBC1D9, TET2, YWHAE

Gene list: Pseudofolliculitis
Link: https://www.disgenet.org/browser/0/1/0/C0406191
